microRNA set: protein serine/threonine phosphatase complex (GO:0008287)
Species: Mus musculus
Database: miEAA, GO Annotations indirect mature

microRNAs (38):
mmu-let-7b-5p, mmu-miR-1195, mmu-miR-136-5p, mmu-miR-139-5p, mmu-miR-140-5p, mmu-miR-146a-5p, mmu-miR-17-5p, mmu-miR-181a-5p, mmu-miR-1843b-5p, mmu-miR-1894-3p, mmu-miR-190a-5p, mmu-miR-26a-5p, mmu-miR-3082-5p, mmu-miR-3089-5p, mmu-miR-30e-5p, mmu-miR-3108-5p, mmu-miR-324-3p, mmu-miR-329-3p, mmu-miR-340-5p, mmu-miR-362-3p, mmu-miR-382-5p, mmu-miR-425-5p, mmu-miR-466f-3p, mmu-miR-466i-3p, mmu-miR-466q,
mmu-miR-467f, mmu-miR-499-5p, mmu-miR-5135, mmu-miR-539-5p, mmu-miR-665-3p, mmu-miR-669c-3p, mmu-miR-7018-3p, mmu-miR-7023-3p, mmu-miR-7068-3p, mmu-miR-759, mmu-miR-764-3p, mmu-miR-804, mmu-miR-9-5p
